18560354-Table1
Homo sapiens, Harmonizome dataset GeneSigDB Published Gene Signatures

Study: PMID:18560354
Link: http://genesigdb.org/genesigdb/signaturedetail.jsp?signatureId=18560354-Table1
Set type: PubMedID
Association: gene-PubMedID associations by PubMedID of publication reporting gene signature
Measurement: association by data aggregation

Genes (49):
ADD3, ALCAM, ANGPTL4, CCL2, CCL7, CDH26, CDK18, CEBPD, CYP1B1, EGLN3, EMILIN1, ENO2, ERRFI1, FDX1, FNDC3A, GAS2, ID2, ID3, ITGB5, KITLG, LY6E, MASP1, MSLN, NCAM1, NR3C1,
PDE8B, PLOD2, PRRX1, PXYLP1, RAMP3, RDH10, RGCC, RGS2, RNF144A, RNF19B, SERTAD4, SGPP1, SIPA1L2, SIX1, SLC40A1, ST3GAL5, TENM4, TIMP4, TMEM268, TOB2, UGCG, VIP, WWP2, XDH
